# aplasia/hypoplasia of the brainstem

Organism: Homo sapiens
Source: Harmonizome dataset HPO Gene-Disease Associations
Set type: phenotype
Association: gene-phenotype associations by mapping disease genes to disease phenotypes
Measurement: association by data aggregation

Genes (32):
ADGRG1, ASXL1, B3GNT1, CHMP1A, CRPPA, CSPP1, DYNC1H1, FH, FKRP, FKTN, FLVCR2, INPP5E, KIFBP, LAMB1, LARGE1, MYH3, NDE1, PAFAH1B1, PIEZO2, POMGNT1, POMK, POMT1, POMT2, TMEM216, TSEN2,
TSEN54, TUBA1A, TUBA8, TUBB, TUBB2A, TUBB3, VLDLR

Link: http://compbio.charite.de/hpoweb/showterm?id=HP:0007362
